X-linked Emery-Dreifuss muscular dystrophy 1
Mus musculus, Alliance of Genome Resources disease annotations

An Emery-Dreifuss muscular dystrophy that has material basis in an X-linked recessive mutation of EMD on chromosome Xq28.

Identifier: DOID:0070246
Synonyms: EDMD1; EMD1; Emery-Dreifuss muscular dystrophy 1; tardive muscular dystrophy, Dreifuss-Emery type, with contractures; X-linked scapuloperoneal syndrome
Parent terms: is a X-linked recessive disease; is a Emery-Dreifuss muscular dystrophy; is a Contracture
Evidence codes: IEA electronic annotation

Associated genes (1):
- Emd (emerin): implicated via orthology, IEA based on EMD (Hsa)
